# GO0006892 post golgi vesicle mediated transport

Organism: Homo sapiens
Source: miEAA, miRWalk GO mature

microRNAs (81):
- hsa-miR-22-3p
- hsa-miR-130a-3p
- hsa-let-7f-5p
- hsa-miR-181a-5p
- hsa-miR-192-5p
- hsa-miR-505-5p
- hsa-miR-130b-3p
- hsa-miR-32-5p
- hsa-miR-16-5p
- hsa-miR-21-5p
- hsa-miR-615-3p
- hsa-miR-7-5p
- hsa-miR-106b-5p
- hsa-miR-3176
- hsa-miR-769-3p
- hsa-miR-99a-3p
- hsa-miR-25-3p
- hsa-let-7e-5p
- hsa-miR-124-3p
- hsa-miR-215-5p
- hsa-miR-30c-5p
- hsa-let-7b-5p
- hsa-miR-99a-5p
- hsa-miR-128-3p
- hsa-miR-423-3p
- hsa-miR-590-3p
- hsa-miR-92b-3p
- hsa-miR-877-5p
- hsa-miR-93-5p
- hsa-miR-296-3p
- hsa-miR-324-5p
- hsa-miR-30a-5p
- hsa-miR-455-3p
- hsa-miR-484
- hsa-miR-197-3p
- hsa-miR-155-5p
- hsa-miR-186-5p
- hsa-miR-23a-3p
- hsa-miR-196b-5p
- hsa-miR-204-5p
- hsa-miR-877-3p
- hsa-miR-31-5p
- hsa-let-7c-5p
- hsa-miR-151a-3p
- hsa-miR-17-5p
- hsa-miR-103a-3p
- hsa-miR-15b-5p
- hsa-miR-10a-5p
- hsa-miR-145-5p
- hsa-miR-378a-3p
- hsa-miR-132-3p
- hsa-miR-34a-5p
- hsa-miR-320b
- hsa-miR-503-5p
- hsa-miR-151a-5p
- hsa-miR-92a-3p
- hsa-miR-133a-3p
- hsa-miR-18a-3p
- hsa-miR-183-5p
- hsa-miR-320a-3p
- hsa-miR-98-5p
- hsa-let-7a-5p
- hsa-miR-335-5p
- hsa-miR-330-3p
- hsa-miR-222-3p
- hsa-miR-4326
- hsa-miR-652-3p
- hsa-miR-1226-3p
- hsa-miR-30b-5p
- hsa-miR-26a-5p
- hsa-miR-1-3p
- hsa-miR-26b-5p
- hsa-miR-149-5p
- hsa-miR-23b-3p
- hsa-miR-193b-3p
- hsa-miR-941
- hsa-miR-744-5p
- hsa-miR-324-3p
- hsa-miR-101-3p
- hsa-miR-375-3p
- hsa-miR-130b-5p
